Organism: Homo sapiens
Source: Harmonizome dataset TargetScan Predicted Conserved microRNA Targets
Set type: microRNA
Association: target gene-microRNA associations predicted using conserved miRNA seed sequences
Measurement: association by computational motif search

Genes (20):
- NLGN3 (neuroligin 3)
- RALGPS1 (Ral GEF with PH domain and SH3 binding motif 1)
- SEPTIN5 (septin 5)
- TTBK1 (tau tubulin kinase 1)
- RPRM (reprimo, TP53 dependent G2 arrest mediator homolog)
- NKX2-3 (NK2 homeobox 3)
- GOLGA7B (golgin A7 family member B)
- CADM3 (cell adhesion molecule 3)
- LMX1B (LIM homeobox transcription factor 1 beta)
- PITX1 (paired like homeodomain 1)
- NRF1 (nuclear respiratory factor 1)
- ELFN2 (extracellular leucine rich repeat and fibronectin type III domain containing 2)
- RBM42 (RNA binding motif protein 42)
- ATXN7L3 (ataxin 7 like 3)
- BAZ2A (bromodomain adjacent to zinc finger domain 2A)
- FOXP4 (forkhead box P4)
- GRIN1 (glutamate ionotropic receptor NMDA type subunit 1)
- NFIX (nuclear factor I X)
- ZNF609 (zinc finger protein 609)
- GDF11 (growth differentiation factor 11)

Set: hsa-miR-3656
Link: http://www.targetscan.org/cgi-bin/targetscan/vert_70/targetscan.cgi?mirg=hsa-miR-3656
